Organism: Homo sapiens
Source: ChEA3 tissue library, pancreas
Content: genes co-expressed with the factor in samples of this tissue

Co-expressed genes (300):
RP11-1109M24.12, CES5A, BPIFB2, AC009091.1, CHRNA1, RP11-21I4.2, HTR4, SPATA31C2, RP11-407P15.1, LA16C-306E5.1, MARK2P15, UBE3AP2, RP11-1006G14.5, YBX1P7, OR1P1, MMP27, CTBP2P1, OR4C12, RP11-467I20.5, VN2R3P, AC066692.3, XXBAC-BPG34I8.3, CST8, BOLA3P4, OR4A16,
OR5BS1, CTF2P, ART1, IGHVII-74-1, GOLGA6B, DEFB105A, OR9R1P, SLC9B1P3, NIFKP1, RP11-822E23.3, IGLVIVOR22-2, RP11-390P2.2, RP11-571I18.2, RP11-143H17.1, AF238380.8, RP11-266I3.8, RP4-560B9.6, OR4C50P, RP11-644F5.17, RP13-539F13.2, NMD3P2, MTCO1P4, OR10R3P, AC068287.1, RP11-222O23.1,
ACTR3BP4, TMPOP1, GAPDHP45, PABPC1P7, KRTAP19-9P, OR9N1P, RP1-276J11.3, SLC6A13, BNIP3P40, USP9YP26, BRWD1P2, BNIP3P32, TMT1AP1, RPL32P9, CLCA3P, CTD-3145H4.1, RP11-96K14.1, RP11-19P22.6, OR56A7P, WI2-89927D4.1, GH2, BPIFB9P, RPL30P13, DBIL5P2, MYL1,
AC010878.3, RP11-646J21.7, ANP32BP2, DUX4L35, IGBP1P4, RP11-526I8.2, RP11-162A12.3, PPIHP1, IFIT6P, RP11-561O4.1, CAB39P1, XBP1P1, RP1-228P16.7, RP11-637O19.3, RP3-415N12.1, SCGB1D5P, RP11-137P24.5, RPS3AP33, RPL21P54, HSPD1P10, RP5-930J4.5, RP11-578F21.6, RP11-72B4.2, RPL21P3, RP5-1155K23.4,
OR51G1, GABRR1, RP11-686D22.6, SPINK6, RPS15AP5, RP11-111F5.6, AC243756.1, RP11-606M12.1, RP11-365O16.1, HMGB3P20, GJC3, AC055876.1, GPR25, TARDBPP1, RP11-123C21.1, CTD-2522E6.4, RPL21P44, GRK7, RP11-1109M24.7, EEF1A1P2, RPL23AP12, RP11-119H12.3, RP11-106M3.5, RP11-29O13.1, AC108039.3,
RP11-64K12.1, RP11-810D13.1, RARRES2P11, DUX4L37, CTC-412M14.5, RP11-65B23.3, AADACL3, RP11-331H13.1, ZNF209P, KRT8P30, RP11-370B6.1, RBP3, GOLGA8IP, RP11-351I24.3, RP11-1099M24.8, RP11-745A24.1, HMGN2P34, SEPTIN14P4, FBP2, AGGF1P8, RTP1, PCDHGB9P, GOLGA6C, RPL23AP64, MEMO1P1,
C11orf91, RP11-389C8.1, PRR13P4, CXADRP3, SLC23A1, TIMM8AP1, RUNDC3B, HMGB1P14, TMEM89, THUMPD1P1, TSPYL6, RP11-447H19.1, RP11-753C18.8, SLCO6A1, HSPA8P15, SUMO1P4, PLSCR2, RP11-677O4.4, TATDN1P1, CTB-152G17.5, SLC25A6P2, RP11-343C2.7, ACRV1, AC138517.4, UPF3AP1,
RP11-324H7.1, CTSLP8, MTND5P35, IQSEC3P1, RAD21L1, RP1-199J3.5, RP11-479A21.1, COX7B2, AP000619.5, NPM1P49, CLEC6A, C1GALT1P3, GALNTL5, RP11-15E18.5, OR9Q1, ATP8A2P3, GPR150, NF1P7, LL0XNC01-240C2.1, PHF24, TAF7L, ZNF603P, ANO4, SLC5A8, SYCP2L,
TRIM43B, LLFOS-48D6.2, MARK2P4, RSPH4A, TEX29, MYL12BP1, AC019206.1, RP11-6B6.3, ENPP7P11, DNAJB1P1, CNTNAP3P5, MTND5P30, TOP3BP1, AC002543.2, C1orf105, SIGLEC12, ACTG1P17, RP11-578F21.10, ZP2, RP11-526D8.7, FRG1FP, RPSAP18, RP11-29H23.6, GHSR, RP11-885B4.2,
RP11-267N12.2, BLACE, PABPC1P10, RP11-64D22.1, TAF9BP1, PPIAL4E, CEP164P1, RPS3AP30, PGPEP1L, CHRFAM7A, TGM4, CBX5P1, AC006335.11, NDE1P2, RP11-652G5.2, LRRC55, CORT, SERPINB11, RPL36P2, HMGN2P7, DUX4L50, RP11-203I2.2, RP1-223H12.5, XAGE5, RPLP1P11,
GDPD4, CTD-2666L21.2, TRBV4-1, RP11-361M10.3, RP11-1074O12.1, H2BW2, C8orf44-SGK3, GUSBP4, AMZ1, RPF2P1, SCB-64M4.1, ADGRG3, IFNA13, AF228730.13, RP11-277P12.6, CFAP47, MYH3, CTD-3105H18.14, RP1-191J18.65, BNIP3P41, KRTAP4-16, ZNF44, RP11-894J14.5, OR13I1P, CTC-308K20.4,
TMPRSS11D, EEF1DP2, FAM180B, CNTNAP3P1, RPSAP73, ZNF812P, CTD-2568A17.1, NKAIN3, THPO, APOBEC4, POC1B-GALNT4, RPL23AP30, CTD-2124B8.2, RP11-597G23.1, CTD-3236F5.1, MRPL49P1, RP11-29H23.5, C1orf146, RPSAP5, AC084121.14, CRYGEP, ADGRF5P2, VN2R19P, C17orf100, RPS9P1

Transcription factor: ZNF541 (zinc finger protein 541)
